biotin-responsive basal ganglia disease
Homo sapiens, Alliance of Genome Resources disease annotations

A basal ganglia disease that is characterized by recurrent subacute encephalopathy, has symptom confusion, has symptom seizure, has symptom ataxia, has symptom dystonia, has symptom supranuclear facial palsy, has symptom external ophthalmoplegia, and has symptom dysphagia.

Identifier: DOID:0050659
Synonyms: BBGD; BBTGD; biotin ganglia disease, biotin-thiamine responsive; biotin-thiamine-responsive basal ganglia disease; BTBGD; encephalopathy, thiamine-responsive
Parent terms: is a basal ganglia disease
Evidence codes: IAGP association of genotype and phenotype; IEA electronic annotation

Associated genes (1):
- SLC19A3 (solute carrier family 19 member 3): implicated via orthology, IEA based on Slc19a3 (Mmu), folt-3 (Cel) | implicated, IAGP
